# membrane fission (GO:0090148)

Organism: Homo sapiens
Source: miEAA, GO Annotations indirect mature

microRNAs (675):
hsa-miR-4303, hsa-miR-30d-5p, hsa-miR-6760-3p, hsa-miR-500b-3p, hsa-miR-16-5p, hsa-miR-6754-5p, hsa-miR-16-2-3p, hsa-miR-6858-3p, hsa-miR-4756-3p, hsa-miR-3929, hsa-miR-450a-1-3p, hsa-miR-449b-5p, hsa-miR-876-5p, hsa-miR-3679-5p, hsa-miR-203a-5p, hsa-miR-7111-5p, hsa-miR-6806-3p, hsa-miR-518c-5p, hsa-miR-4733-5p, hsa-miR-764, hsa-miR-607, hsa-miR-3616-5p, hsa-miR-93-5p, hsa-miR-6077, hsa-miR-1248,
hsa-miR-302c-3p, hsa-miR-4650-3p, hsa-miR-214-5p, hsa-miR-526b-5p, hsa-miR-665, hsa-miR-423-3p, hsa-miR-6740-3p, hsa-miR-30c-1-3p, hsa-miR-4452, hsa-miR-7856-5p, hsa-miR-3928-5p, hsa-miR-6818-3p, hsa-miR-3169, hsa-miR-377-5p, hsa-miR-3652, hsa-miR-615-3p, hsa-miR-485-5p, hsa-miR-5586-5p, hsa-miR-3668, hsa-miR-1296-3p, hsa-miR-7109-3p, hsa-miR-648, hsa-miR-642b-3p, hsa-miR-6881-3p, hsa-miR-6732-3p,
hsa-miR-548x-3p, hsa-miR-548ah-3p, hsa-miR-4753-3p, hsa-miR-6771-3p, hsa-miR-6807-5p, hsa-miR-4723-5p, hsa-miR-744-5p, hsa-miR-147a, hsa-miR-6773-5p, hsa-miR-142-3p, hsa-miR-181a-2-3p, hsa-miR-5186, hsa-miR-935, hsa-miR-298, hsa-miR-526b-3p, hsa-miR-7110-3p, hsa-miR-1255a, hsa-miR-421, hsa-miR-29b-3p, hsa-miR-126-5p, hsa-miR-6780b-5p, hsa-miR-5699-3p, hsa-miR-362-3p, hsa-let-7b-5p, hsa-miR-3177-5p,
hsa-miR-4638-3p, hsa-miR-6510-5p, hsa-miR-4789-5p, hsa-miR-4635, hsa-miR-6165, hsa-miR-5692c, hsa-miR-4725-3p, hsa-miR-106b-5p, hsa-miR-877-5p, hsa-miR-185-3p, hsa-miR-1185-5p, hsa-miR-6879-5p, hsa-miR-6785-5p, hsa-miR-221-3p, hsa-miR-93-3p, hsa-miR-6724-5p, hsa-miR-8085, hsa-miR-765, hsa-miR-4273, hsa-miR-6799-5p, hsa-miR-26a-5p, hsa-miR-1260a, hsa-miR-4714-3p, hsa-miR-29a-5p, hsa-miR-6859-5p,
hsa-miR-4478, hsa-miR-4310, hsa-miR-6797-5p, hsa-miR-6848-5p, hsa-miR-652-3p, hsa-miR-7156-5p, hsa-miR-1237-3p, hsa-miR-4684-5p, hsa-miR-7844-5p, hsa-miR-766-5p, hsa-miR-2276-3p, hsa-miR-657, hsa-miR-301a-3p, hsa-miR-152-3p, hsa-miR-1827, hsa-miR-4756-5p, hsa-miR-548t-3p, hsa-miR-195-5p, hsa-miR-6875-3p, hsa-miR-7853-5p, hsa-miR-19b-1-5p, hsa-miR-3202, hsa-miR-3924, hsa-miR-6735-5p, hsa-miR-4690-5p,
hsa-miR-203a-3p, hsa-miR-548s, hsa-miR-15b-5p, hsa-miR-329-3p, hsa-miR-1225-3p, hsa-miR-509-5p, hsa-miR-370-3p, hsa-miR-1255b-5p, hsa-miR-373-3p, hsa-miR-203b-3p, hsa-miR-301b-3p, hsa-miR-5690, hsa-miR-4645-5p, hsa-miR-625-3p, hsa-miR-4676-3p, hsa-miR-129-5p, hsa-miR-3680-3p, hsa-miR-4295, hsa-miR-571, hsa-miR-367-3p, hsa-miR-1275, hsa-miR-6779-5p, hsa-miR-9-5p, hsa-miR-708-5p, hsa-miR-3192-3p,
hsa-miR-6502-3p, hsa-miR-573, hsa-miR-4768-5p, hsa-miR-762, hsa-miR-936, hsa-miR-6893-3p, hsa-miR-3665, hsa-miR-4276, hsa-miR-21-5p, hsa-miR-4668-3p, hsa-miR-486-3p, hsa-miR-6852-5p, hsa-miR-6731-5p, hsa-miR-3936, hsa-miR-3689c, hsa-miR-548v, hsa-miR-8082, hsa-miR-561-3p, hsa-miR-1915-3p, hsa-miR-484, hsa-miR-378b, hsa-miR-7977, hsa-miR-146a-3p, hsa-miR-488-3p, hsa-miR-551b-5p,
hsa-miR-1292-3p, hsa-miR-4694-3p, hsa-miR-1277-3p, hsa-miR-4441, hsa-miR-519b-3p, hsa-miR-3684, hsa-miR-1249-5p, hsa-miR-4999-3p, hsa-miR-4728-5p, hsa-miR-5698, hsa-miR-3622a-3p, hsa-miR-4519, hsa-miR-6743-5p, hsa-miR-3681-3p, hsa-miR-6805-5p, hsa-miR-7-5p, hsa-miR-1825, hsa-miR-4688, hsa-miR-593-3p, hsa-miR-6751-3p, hsa-miR-519d-3p, hsa-miR-4758-3p, hsa-miR-642a-5p, hsa-miR-1247-3p, hsa-miR-6789-5p,
hsa-miR-4498, hsa-miR-5681a, hsa-miR-125b-5p, hsa-miR-6817-3p, hsa-miR-3911, hsa-miR-6746-5p, hsa-miR-6765-3p, hsa-miR-651-5p, hsa-miR-130a-3p, hsa-miR-192-5p, hsa-miR-4796-3p, hsa-miR-541-3p, hsa-miR-4766-5p, hsa-miR-422a, hsa-miR-497-5p, hsa-miR-4270, hsa-miR-132-3p, hsa-miR-3622b-3p, hsa-miR-21-3p, hsa-miR-29a-3p, hsa-miR-671-5p, hsa-miR-5010-5p, hsa-miR-34b-3p, hsa-miR-940, hsa-miR-19a-3p,
hsa-miR-3671, hsa-miR-7851-3p, hsa-miR-4775, hsa-miR-187-5p, hsa-miR-574-5p, hsa-miR-6499-3p, hsa-miR-34a-3p, hsa-miR-218-1-3p, hsa-miR-500a-3p, hsa-miR-3609, hsa-miR-6828-5p, hsa-miR-3074-5p, hsa-miR-4755-5p, hsa-miR-3658, hsa-miR-302e, hsa-miR-8063, hsa-miR-591, hsa-miR-410-3p, hsa-miR-3167, hsa-miR-373-5p, hsa-miR-4778-3p, hsa-miR-7157-5p, hsa-miR-4292, hsa-miR-6777-3p, hsa-miR-153-5p,
hsa-miR-552-5p, hsa-miR-6853-3p, hsa-miR-6870-5p, hsa-miR-148b-5p, hsa-miR-5584-3p, hsa-miR-6838-5p, hsa-miR-181c-5p, hsa-miR-5004-5p, hsa-miR-216b-5p, hsa-miR-3613-3p, hsa-miR-1323, hsa-miR-641, hsa-miR-3189-5p, hsa-miR-6809-3p, hsa-miR-1-3p, hsa-miR-31-3p, hsa-miR-128-3p, hsa-miR-378h, hsa-miR-1233-3p, hsa-miR-3182, hsa-miR-6846-5p, hsa-miR-4673, hsa-miR-4761-5p, hsa-miR-4671-3p, hsa-miR-5682,
hsa-miR-6124, hsa-miR-4476, hsa-miR-2909, hsa-miR-380-5p, hsa-miR-4649-3p, hsa-miR-6811-3p, hsa-miR-222-3p, hsa-miR-1266-3p, hsa-miR-4659b-3p, hsa-miR-4768-3p, hsa-miR-3689b-3p, hsa-miR-6831-5p, hsa-miR-548e-5p, hsa-miR-4795-3p, hsa-miR-4698, hsa-miR-4720-3p, hsa-miR-6851-5p, hsa-miR-3689a-3p, hsa-miR-6086, hsa-miR-3612, hsa-miR-6721-5p, hsa-miR-133b, hsa-miR-6796-3p, hsa-miR-424-5p, hsa-miR-655-3p,
hsa-miR-3166, hsa-miR-6871-3p, hsa-miR-3666, hsa-miR-548am-3p, hsa-miR-4691-5p, hsa-miR-3713, hsa-miR-3617-3p, hsa-miR-4739, hsa-miR-148a-3p, hsa-miR-590-3p, hsa-miR-548aa, hsa-miR-32-5p, hsa-miR-216a-3p, hsa-miR-4534, hsa-miR-6749-3p, hsa-miR-6758-3p, hsa-miR-6893-5p, hsa-miR-34c-5p, hsa-miR-4736, hsa-miR-6824-5p, hsa-miR-4777-3p, hsa-miR-6876-5p, hsa-miR-3154, hsa-miR-195-3p, hsa-miR-106a-5p,
hsa-miR-8056, hsa-miR-520e-3p, hsa-miR-1260b, hsa-miR-759, hsa-miR-30c-2-3p, hsa-miR-616-5p, hsa-miR-4760-3p, hsa-miR-659-3p, hsa-miR-3192-5p, hsa-miR-505-5p, hsa-miR-514a-3p, hsa-miR-1303, hsa-miR-378c, hsa-miR-4472, hsa-miR-887-5p, hsa-miR-1324, hsa-miR-449a, hsa-miR-7158-3p, hsa-miR-6780a-3p, hsa-miR-382-3p, hsa-miR-4662a-5p, hsa-miR-6867-5p, hsa-miR-6888-3p, hsa-miR-6892-5p, hsa-miR-4773,
hsa-miR-6883-5p, hsa-miR-6079, hsa-miR-3174, hsa-miR-493-5p, hsa-miR-548ap-3p, hsa-miR-196a-5p, hsa-miR-1253, hsa-miR-8081, hsa-miR-3175, hsa-miR-4480, hsa-miR-1226-3p, hsa-miR-30a-3p, hsa-miR-99b-3p, hsa-miR-4278, hsa-miR-376b-5p, hsa-miR-181d-5p, hsa-miR-1277-5p, hsa-miR-3065-3p, hsa-miR-28-5p, hsa-miR-3168, hsa-miR-2278, hsa-miR-25-3p, hsa-miR-3935, hsa-miR-4436b-3p, hsa-miR-5692b,
hsa-miR-6874-3p, hsa-miR-20a-5p, hsa-miR-5699-5p, hsa-miR-6513-5p, hsa-miR-383-3p, hsa-miR-5585-3p, hsa-miR-6808-5p, hsa-miR-8485, hsa-miR-19a-5p, hsa-miR-4693-3p, hsa-miR-10a-5p, hsa-miR-363-3p, hsa-miR-633, hsa-miR-4752, hsa-miR-625-5p, hsa-miR-374c-5p, hsa-miR-5196-5p, hsa-miR-7106-5p, hsa-miR-5006-3p, hsa-miR-3678-3p, hsa-miR-452-5p, hsa-miR-1250-3p, hsa-miR-4762-3p, hsa-miR-6808-3p, hsa-miR-7854-3p,
hsa-miR-7162-3p, hsa-miR-6761-5p, hsa-miR-5586-3p, hsa-miR-376a-2-5p, hsa-miR-3125, hsa-miR-6873-3p, hsa-miR-5582-3p, hsa-miR-219a-1-3p, hsa-miR-432-5p, hsa-miR-324-5p, hsa-miR-6814-5p, hsa-miR-133a-3p, hsa-miR-548at-3p, hsa-miR-888-5p, hsa-miR-141-5p, hsa-miR-4492, hsa-miR-1199-5p, hsa-miR-378f, hsa-miR-3913-5p, hsa-miR-6818-5p, hsa-miR-6730-5p, hsa-miR-6869-5p, hsa-miR-340-5p, hsa-miR-4282, hsa-miR-34c-3p,
hsa-miR-585-5p, hsa-miR-6791-5p, hsa-miR-892c-3p, hsa-miR-218-5p, hsa-miR-5692a, hsa-miR-1252-3p, hsa-miR-6783-5p, hsa-miR-3190-5p, hsa-miR-3920, hsa-miR-3941, hsa-miR-454-3p, hsa-miR-548c-3p, hsa-miR-196b-5p, hsa-miR-328-3p, hsa-miR-3942-3p, hsa-miR-3916, hsa-miR-6788-5p, hsa-miR-6733-3p, hsa-miR-32-3p, hsa-miR-5587-5p, hsa-miR-3614-5p, hsa-miR-8064, hsa-miR-548m, hsa-miR-372-5p, hsa-miR-6516-3p,
hsa-miR-2052, hsa-miR-181a-5p, hsa-miR-4308, hsa-miR-3133, hsa-miR-223-3p, hsa-miR-4709-5p, hsa-miR-519c-3p, hsa-miR-3926, hsa-miR-627-3p, hsa-miR-6500-3p, hsa-miR-6744-5p, hsa-miR-16-1-3p, hsa-miR-4446-5p, hsa-miR-105-5p, hsa-miR-520d-3p, hsa-miR-3121-3p, hsa-miR-339-5p, hsa-miR-125a-3p, hsa-miR-642a-3p, hsa-miR-767-5p, hsa-miR-1228-5p, hsa-miR-6513-3p, hsa-miR-3689d, hsa-miR-548aq-3p, hsa-miR-4789-3p,
hsa-miR-3691-5p, hsa-miR-302c-5p, hsa-miR-1206, hsa-miR-889-3p, hsa-miR-5001-5p, hsa-miR-34a-5p, hsa-miR-942-5p, hsa-miR-519a-3p, hsa-miR-6804-3p, hsa-miR-122b-3p, hsa-miR-26b-5p, hsa-miR-6868-3p, hsa-miR-654-5p, hsa-miR-194-3p, hsa-miR-8065, hsa-miR-656-3p, hsa-miR-4449, hsa-miR-4724-3p, hsa-miR-3912-5p, hsa-miR-4262, hsa-miR-183-3p, hsa-miR-3200-3p, hsa-miR-302d-3p, hsa-miR-5011-5p, hsa-miR-4731-5p,
hsa-miR-578, hsa-miR-1224-3p, hsa-miR-7152-5p, hsa-miR-6514-3p, hsa-miR-130b-3p, hsa-miR-6780a-5p, hsa-miR-563, hsa-let-7e-5p, hsa-miR-490-3p, hsa-miR-7850-5p, hsa-miR-4772-3p, hsa-miR-548j-3p, hsa-miR-651-3p, hsa-miR-375-3p, hsa-miR-3120-5p, hsa-miR-372-3p, hsa-miR-1285-5p, hsa-miR-148a-5p, hsa-miR-4421, hsa-miR-296-5p, hsa-miR-4771, hsa-miR-378d, hsa-miR-942-3p, hsa-miR-548aj-3p, hsa-miR-371a-5p,
hsa-miR-520a-3p, hsa-miR-7843-5p, hsa-miR-5588-3p, hsa-miR-6509-3p, hsa-miR-7847-3p, hsa-miR-4659a-3p, hsa-miR-555, hsa-miR-4802-3p, hsa-miR-1286, hsa-miR-4433a-3p, hsa-miR-376c-5p, hsa-miR-6847-5p, hsa-miR-219b-3p, hsa-miR-520c-3p, hsa-miR-19b-3p, hsa-miR-6884-5p, hsa-miR-149-3p, hsa-miR-644a, hsa-miR-6739-3p, hsa-miR-877-3p, hsa-miR-2467-3p, hsa-miR-4665-5p, hsa-miR-4670-3p, hsa-miR-371b-5p, hsa-miR-29c-3p,
hsa-miR-155-5p, hsa-miR-30d-3p, hsa-miR-3937, hsa-miR-6515-5p, hsa-miR-570-3p, hsa-miR-483-3p, hsa-miR-181b-5p, hsa-miR-3179, hsa-miR-3919, hsa-miR-4487, hsa-miR-302b-3p, hsa-miR-1256, hsa-miR-4271, hsa-miR-3934-5p, hsa-miR-7111-3p, hsa-miR-335-3p, hsa-miR-3617-5p, hsa-miR-548as-3p, hsa-miR-186-5p, hsa-miR-99a-3p, hsa-miR-6880-5p, hsa-miR-6871-5p, hsa-miR-103a-3p, hsa-miR-4802-5p, hsa-miR-92b-3p,
hsa-miR-514b-3p, hsa-miR-190a-3p, hsa-miR-4468, hsa-miR-124-3p, hsa-miR-31-5p, hsa-miR-6830-5p, hsa-miR-324-3p, hsa-miR-1321, hsa-miR-378a-3p, hsa-miR-4514, hsa-miR-3927-3p, hsa-miR-130b-5p, hsa-miR-548au-3p, hsa-miR-5687, hsa-miR-4697-3p, hsa-miR-3928-3p, hsa-miR-7973, hsa-miR-4430, hsa-miR-514b-5p, hsa-miR-92a-3p, hsa-miR-18a-5p, hsa-miR-205-3p, hsa-miR-7515, hsa-miR-19b-2-5p, hsa-miR-3675-3p,
hsa-let-7c-3p, hsa-miR-575, hsa-miR-15a-5p, hsa-miR-6134, hsa-miR-1301-3p, hsa-miR-331-3p, hsa-miR-6764-5p, hsa-miR-1273h-3p, hsa-miR-33a-5p, hsa-miR-3139, hsa-miR-215-5p, hsa-miR-640, hsa-miR-4632-5p, hsa-miR-4804-3p, hsa-miR-4676-5p, hsa-miR-6833-3p, hsa-miR-496, hsa-miR-18a-3p, hsa-miR-520b-3p, hsa-miR-107, hsa-miR-4747-5p, hsa-miR-4797-5p, hsa-miR-1273h-5p, hsa-miR-4722-5p, hsa-miR-4525,
hsa-miR-10b-5p, hsa-miR-6882-5p, hsa-miR-125a-5p, hsa-miR-455-3p, hsa-miR-4761-3p, hsa-miR-30b-3p, hsa-miR-6825-5p, hsa-miR-127-5p, hsa-miR-7845-5p, hsa-miR-6895-3p, hsa-miR-513c-5p, hsa-miR-5094, hsa-miR-6516-5p, hsa-miR-544b, hsa-miR-548ae-3p, hsa-miR-3662, hsa-miR-17-5p, hsa-miR-3606-5p, hsa-miR-6748-3p, hsa-miR-548ah-5p, hsa-miR-148b-3p, hsa-miR-650, hsa-miR-493-3p, hsa-miR-24-3p, hsa-miR-6504-3p,
hsa-miR-603, hsa-miR-3122, hsa-miR-6854-3p, hsa-miR-30e-3p, hsa-miR-2117, hsa-miR-548o-3p, hsa-miR-3149, hsa-miR-378e, hsa-miR-6770-5p, hsa-miR-302a-3p, hsa-miR-1290, hsa-miR-3646, hsa-miR-7160-5p, hsa-miR-532-3p, hsa-miR-6849-3p, hsa-miR-4447, hsa-miR-30a-5p, hsa-miR-20b-5p, hsa-miR-548ay-3p, hsa-miR-378i, hsa-miR-141-3p, hsa-miR-6771-5p, hsa-miR-6792-3p, hsa-miR-302f, hsa-miR-4692
